microRNA set: regulation of blood circulation
Species: Mus musculus
Database: miEAA, miRPathDB GO Biological process mature

microRNAs (1):
mmu-miR-2861
